# Transaldolase Deficiency

Organism: Mus musculus
Source: SMPDB, Enrichment Map gene sets
Note: members projected from human orthologs

Genes (13):
H6pd, Rpia, Prpsap1, Pfkm, Fbp2, Taldo1, Aldob, Rbks, Tktl1, Pgd, Dera, Rpe, Gpi1

Identifier: SMP0120585
